Set: intermediate part of r3B
Species: Mus musculus (genes given as human orthologs)
Database: Harmonizome dataset Allen Brain Atlas Adult Mouse Brain Tissue Gene Expression Profiles
Set type: tissue
Association: gene-tissue associations by differential expression of gene across tissues
Measurement: gene expression by in situ hybridization

High expression (222):
KRT16 KDM2B PGM3 EFCAB11 ACOT13 DOCK5 PGGHG COQ7 RTN2 COPE DIP2C TFF3 ATP8B1 INSL6 FGFR1 PLD1 TRIM7 ADAMDEC1 GLCCI1 BPIFB1 VPS33B HAUS1 LRRC69 DGUOK USP39
NAPB COX14 IFT122 TLL1 LPP ARMCX6 MRGPRF COX4I1 NOX3 DCP1B BRCA2 FNDC8 IFNG ERCC5 MED31 FKBP11 WEE1 YPEL5 OR56A3 UAP1 ELMO1 IL22RA1 ITPKC TAS1R1 C14orf119
NSRP1 IKBIP INA SNRPD3 WDR75 ABRA STAT2 ZNF106 PTK6 RGS6 ITGB5 CHAF1A GGCT ZCCHC17 NOL9 CHCHD2 AMBN CCT6A CDH23 RIGI DBX1 PARG VPS37A FANCA MAB21L3
TBX15 MRPL9 PAQR8 MRPL17 NFASC TTF2 DDT TCIRG1 GTF2A1L ERC1 PHOSPHO2 ADAM23 SLC16A12 C9orf72 GRK4 RAB30 KASH5 TCF25 MRPL18 OXLD1 NDC1 CHRNA1 KIF5A ATP6V0A1 TRIM36
NBEAL2 BCL2 TEX26 GSTM1 MAP1B FNDC10 ACRBP TMPRSS12 TMEM87A DDX47 SNPH TMTC3 PIGQ HSPA4L TTC9C TMEM127 NEU2 BBS5 TBXAS1 FYTTD1 MKRN3 SYTL4 PAFAH1B1 SMG8 BCAS3
NDUFAF5 ACADM NYX CRTAC1 NKRF TMIGD1 SNRNP48 XTBD1 FOXJ3 CCDC8 HECW1 CYGB ABCF2 GPHA2 CSGALNACT2 PLEKHG3 MIA3 SLC27A3 LOC730159 NUDT21 IARS2 GPX4 CARMIL2 POLR3G PCNP
IDH3B TYSND1 SDR39U1 AKAP10 PHYKPL HAGHL FANCD2OS KLHL29 RRP12 LIPH SIPA1L2 REG1A ZNF275 INCA1 NDUFB9 NAPSA TSLIG3C RHOV ARRDC5 GPRC5B THY1 PRSS42P AMER1 RIDA PTCD2
MYO1A ILRUN TGFB1I1 BLOC1S6 PIF1 EID3 DNAJC1 ALDOA PAQR5 KIF26B PSMC6 ABHD12 GARIN5A TXNL4A NACC2 SNN RNF128 RETSAT SDCBP CHRNE LPCAT1 NDUFB4 RHOJ UQCC6 CD48
FAM78B PSMD5 UBE2V2 WDR41 TMEM62 SUPT16H PCDHA2 BLMH CCDC138 RAMAC FBXO31 TAGLN3 DNAJC9 APLP1 FANCM SLC36A1 TMEM165 GFRA4 NAT1 OPA1 TRNP1 BAP1

Low expression (282):
TMEM202, RS1, SPATA25, AKR1C4, ARL13A, ZNF778, ALAS2, TAS2R31, SPAM1, TSLIG2, NRROS, MRO, GPR15, GKN2, SRA1, NMU, MNMIP1, CACNA1S, KLF15, KMO, BMP2K, CYP3A7, SEC14L3, CCDC73, RBM39,
MTARC2, ITGB6, IL18RAP, OSR2, POF1B, FYCO1, GPR33, NCKAP5, EEF2KMT, SEPTIN12, HES5, PLA2G4F, SLC22A14, TNFAIP8, MRGPRX4, PCDHGB5, AQP2, RFX6, USP46, DPT, PTCHD3, GLDN, ETV4, STKLD1, CBR4,
POU4F2, PKNOX2, SERPINB9, GDA, SLC16A7, TMOD4, S100A13, ICAM5, KRT1, NR2F2, TNS3, NHLRC3, ZBTB44, VAMP7, PDE11A, PCDHGB6, PCDHGB3, MSN, DBX2, NPAS2, UCP1, ERCC8, TNIK, PP2D1, TAC1,
SAXO2, PHETA2, RGR, SEC61A1, BAZ1A, TTPAL, ZBTB37, PGK2, AJAP1, OR8D4, PRKCQ, E2F5, C1QTNF3, HOXC9, COMMD2, PSMD8, HPS1, KRTCAP3, DLX4, MTHFS, GAL3ST2, HK2, PCDHGA4, MMP28, HBEGF,
CYP20A1, SLCO2B1, ABHD15, LOXL4, APBB1IP, HIC1, CPB1, NMUR2, CA12, NCCRP1, SLC68A1, CENPO, EXOC3L4, ABCC4, NUP210L, ADAM20, ST14, FKBP5, RORB, FZD3, CALB1, DIAPH3, PDZRN3, ATP7A, LAMC1,
VASH1, OR8I2, RTN4RL2, TXNDC2, PPM1M, ANKS4B, KCNIP2, PCDHGA12, LPCAT3, ETV2, RIPOR2, DENND6A, ITGAL, ZNF43, ZDHHC2, PIBF1, CACNA1G, CNOT8, SLC39A8, FAT4, INHBE, SYT16, SOX14, PPP2R1B, ANKDD1B,
CNFN, TBCCD1, ANG, GRK3, TLE4, ADAM12, DSCAML1, P2RY1, LRRC38, EPHA2, MID1, MEIOC, PTBP3, S1PR3, SH2D6, JADE3, HS1BP3, MS4A2, SPTB, FXYD3, GFER, PCDHGA10, STAC, TMEM91, HOXC12,
PEX11G, GLDC, TTC16, ECHDC2, EYA1, PCDHGA1, FKBP10, CTNNB1, MTUS2, OR4K2, GALR3, MARCHF4, TICAM1, ADRA2B, KIRREL3, MYO1H, ARL4A, HERC6, COX7A1, H2AZ2, GEN1, NNMT, CELF3, TMEM121B, SYT10,
SLC8B1, CIMIP5, EPHX3, FER1L5, GSC, CSTF2T, PRELID2, GMIP, MUC15, TRIM45, CIMIP4, SPIC, PCDHGB1, FIZ1, OAS2, ZFP41, KRT79, GPBP1, CHRNA3, HOXA3, PPP1R27, BCAR3, CRY1, VIL1, HPS4,
CNKSR1, SH2D1A, SLC17A9, CATSPERB, GUF1, CDC40, MMD, CNBP, ABCC9, PATE2, INPPL1, BHLHE23, SERP2, ZBTB22, PCDHGB2, NFKBIL1, SPHKAP, ARHGAP1, FOXC1, ERO1B, FSTL4, SCRN1, DLC1, PPP3CC, CXCR3,
PTPN2, PIP5K1B, OR1J1, IL21R, TNRC18, SIX5, TICAM2, PRRG3, MEIOB, BRD2, OR5A1, DUSP6, OR1Q1, PTH, RCCD1, DHTKD1, ADGRB3, SPAG8, ACSS1, PDCD1LG2, TERB1, TMEM100, CTNND2, CYRIA, PLCB2,
TRPS1, OPN4, SH3PXD2B, CACNB1, ITGB2, SVBP, RRM2
